# glucose metabolism disease

Organism: Rattus norvegicus
Source: Alliance of Genome Resources disease annotations
Further genes annotated only to more specific terms: 1166
Evidence codes: IEA electronic annotation

A carbohydrate metabolic disorder that is characterized by blood glucose levels which cannot be maintained within the normal range.

Associated genes (33):
- Trmt10a (tRNA methyltransferase 10A): implicated via orthology, IEA based on TRM10 (Sce)
- Trib3 (tribbles pseudokinase 3): implicated via orthology, IEA based on trbl (Dme)
- Hk3 (hexokinase 3): implicated via orthology, IEA based on Hex-C (Dme)
- Trib1 (tribbles pseudokinase 1): implicated via orthology, IEA based on trbl (Dme)
- Insr (insulin receptor): implicated via orthology, IEA based on InR (Dme)
- Eif2s3 (eukaryotic translation initiation factor 2 subunit gamma): implicated via orthology, IEA based on GCD11 (Sce)
- Tlr2 (toll-like receptor 2): implicated via orthology, IEA based on Tl (Dme)
- Gck (glucokinase): implicated via orthology, IEA based on Hex-A (Dme), Hex-C (Dme)
- Eif2s3y (eukaryotic translation initiation factor 2, subunit 3, structural gene Y-linked): implicated via orthology, IEA based on GCD11 (Sce)
- Trib2 (tribbles pseudokinase 2): implicated via orthology, IEA based on trbl (Dme)
- Kcnh6 (potassium voltage-gated channel subfamily H member 6): implicated via orthology, IEA based on Kcnh6 (Mmu)
- Tlr4 (toll-like receptor 4): implicated via orthology, IEA based on Tl (Dme)
- Hk2 (hexokinase 2): implicated via orthology, IEA based on Hex-C (Dme)
- Hk1 (hexokinase 1): implicated via orthology, IEA based on Hex-C (Dme)
- Dio2 (iodothyronine deiodinase 2): implicated via orthology, IEA based on dio2 (Dre)
- Rps6kb2 (ribosomal protein S6 kinase B2): implicated via orthology, IEA based on S6k (Dme)
- Irs2 (insulin receptor substrate 2): implicated via orthology, IEA based on chico (Dme)
- Fxr2 (FMR1 autosomal homolog 2): implicated via orthology, IEA based on Fmr1 (Dme)
- Insrr (insulin receptor-related receptor): implicated via orthology, IEA based on InR (Dme)
- Pik3cb (phosphatidylinositol-4,5-bisphosphate 3-kinase, catalytic subunit beta): implicated via orthology, IEA based on Pi3K92E (Dme)
- Ucp3 (uncoupling protein 3): implicated via orthology, IEA based on UCP3 (Hsa)
- Dgkb (diacylglycerol kinase, beta): implicated via orthology, IEA based on Dgk (Dme)
- Pik3cd (phosphatidylinositol-4,5-bisphosphate 3-kinase, catalytic subunit delta): implicated via orthology, IEA based on Pi3K92E (Dme)
- Igf1r (insulin-like growth factor 1 receptor): implicated via orthology, IEA based on InR (Dme)
- Fxr1 (FMR1 autosomal homolog 1): implicated via orthology, IEA based on Fmr1 (Dme)
- Irs3 (insulin receptor substrate 3): implicated via orthology, IEA based on chico (Dme)
- Dgkg (diacylglycerol kinase, gamma): implicated via orthology, IEA based on Dgk (Dme)
- Hkdc1 (hexokinase domain containing 1): implicated via orthology, IEA based on Hex-C (Dme)
- Tlr6 (toll-like receptor 6): implicated via orthology, IEA based on Tl (Dme)
- Rps6kb1 (ribosomal protein S6 kinase B1): implicated via orthology, IEA based on S6k (Dme)
- Fmr1 (fragile X messenger ribonucleoprotein 1): implicated via orthology, IEA based on Fmr1 (Dme)
- Dgka (diacylglycerol kinase, alpha): implicated via orthology, IEA based on Dgk (Dme)
- Irs1 (insulin receptor substrate 1): implicated via orthology, IEA based on chico (Dme)

Identifier: DOID:4194
Synonyms: disorder of glucose metabolism; glucose metabolic disorder; glucose metabolic disorders; glucose metabolism disorder; glucose metabolism disorders
Parent terms: is a carbohydrate metabolic disorder
Child terms with annotated genes: triosephosphate isomerase deficiency (3); glucose transporter type 1 deficiency syndrome (1); Fanconi-Bickel syndrome (1); glucose-galactose malabsorption (1); phosphoglycerate kinase 1 deficiency (2); prediabetes syndrome (16); hyperinsulinism (226); hyperglycemia (78); Glycosuria (3); diabetes mellitus (1064); hypoglycemia (40)
